protein binding (part 9 of 11)
Saccharomyces cerevisiae S288C, Gene Ontology annotations

Binding to a protein.

Identifier: GO:0005515
Synonyms: protein amino acid binding
Parent terms: is a binding
Child terms with annotated genes: SNARE binding (37); G-protein alpha-subunit binding (3); signaling receptor binding (3); calmodulin binding (14); profilin binding (2); cytoskeletal protein binding (114); transcription factor binding (73); enzyme binding (183); protein domain specific binding (19); clathrin binding (15); cyclin binding (6); heat shock protein binding (25); translation initiation factor binding (28); G-protein beta-subunit binding (4); G-protein gamma-subunit binding (1); ubiquitin-like protein binding (54); GTPase activating protein binding (2); histone binding (41); identical protein binding (197); ATP-dependent protein binding (1); phosphatidylinositol 3-kinase binding (1); transmembrane transporter binding (1); dynein light chain binding (1); dynein heavy chain binding (1); dynein intermediate chain binding (2); protein dimerization activity (75); calcium-dependent protein binding (1); cell adhesion molecule binding (4); protein kinase A binding (1); protein-folding chaperone binding (33); phosphoprotein binding (13); misfolded protein binding (12); dynein light intermediate chain binding (1); importin-alpha family protein binding (2); translation elongation factor binding (10); proline-rich region binding (1); scaffold protein binding (3); cullin family protein binding (4); modification-dependent protein binding (16); cargo receptor ligand activity (1); splicing factor binding (2)
Aspect: molecular function
Evidence codes: IDA direct assay; IPI physical interaction

Genes annotated directly, continued:
- SPE4: enables, IPI with SPE3 PMID:16429126; IPI with SPE3 PMID:18719252; IPI with SPE3 PMID:37968396
- NFS1: enables, IPI with ISU1 (occurs in mitochondrion) PMID:11805837; IPI with ISU1 (occurs in mitochondrion) PMID:12947415; IPI with ISU1 (occurs in mitochondrion) PMID:16341089; IPI with ISD11 PMID:16341089; 4 more
- CLB1 (B-type cyclin CLB1): enables, IPI with CKS1 PMID:10688190; IPI with CKS1 PMID:11283351; IPI with CKS1 PMID:20489023
- LSB5: enables, IPI with LAS17 PMID:11743162; IPI with SLA1 PMID:15651983; IPI with ARF3 PMID:15651983; IPI with LAS17 PMID:15651983
- CDC20: enables, IPI with MAD2 PMID:10688190; IPI with MAD2 PMID:10704439; IPI with BUB1 PMID:10704439; IPI with MAD3 PMID:10704439; 9 more
- UMP1: enables, IPI with SCL1 PMID:10688190; IPI with SCL1 PMID:11595789; IPI with PBA1 PMID:21499243; IPI with SCL1 PMID:37968396; 1 more
- SBH1: enables, IPI with WBP1 PMID:15831493; IPI with OST2 PMID:15831493; IPI with OST4 PMID:15831493
- PRP11 (spliceosome assembly protein PRP11): enables, IPI with PRP21 PMID:10688190; IPI with PRP21 PMID:11283351; IPI with PRP21 PMID:16429126; IPI with PRP21 PMID:22314233; 2 more
- TAF6: enables, IPI with TAF9 PMID:10688190; IPI with BDF1 PMID:10783167; IPI with TAF10 (occurs in transcription factor TFIID complex) PMID:10788514; IPI with TAF5 PMID:11283351; 23 more
- MCM5: enables, IPI with MCM3 PMID:12480933; IPI with CSM1 PMID:15023545; IPI with MCM3 PMID:16429126; IPI with PSF3 PMID:16429126; 6 more
- SRP1: enables, IPI with CBC2 PMID:11805826; IPI with HSC82 PMID:11805837; IPI with NUP2 PMID:11805837; IPI with KAP95 (occurs in cytoplasm) PMID:11805837; 21 more
- REI1: enables, IPI with LSG1 PMID:16429126; IPI with JJJ1 PMID:16429126; IPI with ARX1 PMID:16429126; IPI with JJJ1 PMID:17652132; 8 more
- COX14 (Cox14p): enables, IPI with MSS51 (occurs in mitochondrion) PMID:17882260; IPI with COA1 PMID:17882260; IPI with MSS51 (occurs in mitochondrion) PMID:21068384
- KAP123: enables, IPI with NBP1 PMID:21785410
- PAC2: enables, IPI with CIN1 PMID:37968396
- RTT101: enables, IPI with MMS22 PMID:11805837; IPI with HRT1 PMID:11805837; IPI with CDC34 PMID:18704118; IPI with MMS22 PMID:18704118; 13 more
- PML1: enables, IPI with IST3 (occurs in U2 snRNP) PMID:15565172; IPI with IST3 (occurs in U2 snRNP) PMID:16314500; IPI with IST3 (occurs in U2 snRNP) PMID:25218446; IPI with IST3 (occurs in U2 snRNP) PMID:37070168; 1 more
- UTP14: enables, IPI with KRR1 PMID:29054886; IPI with ECM16 PMID:29054886; IPI with KRR1 PMID:37968396; IPI with ECM16 PMID:37968396
- REG1: enables, IPI with SNF1 PMID:10648618; IPI with GLC7 PMID:10648618; IPI with GLC7 PMID:11805837; IPI with SNF1 PMID:16429126; 5 more
- TIM12: enables, IPI with FUS3 PMID:23267104; IPI with TIM10 PMID:23267104; IPI with TIM10 PMID:9495346
- PDR10: enables, IPI with ZRT1 PMID:23831759; IPI with ERG28 PMID:23831759
- SMX2: enables, IPI with SME1 PMID:18719252; IPI with SME1 PMID:37968396; IPI with SME1 PMID:9528767
- CCZ1 (Ccz1p): enables, IPI with MON1 PMID:12364329; IPI with MON1 PMID:18719252; IPI with MON1 PMID:37968396
- SKP1: enables, IPI with MET30 PMID:10637232; IPI with CDC4 PMID:10688190; IPI with GRR1 PMID:10688190; IPI with CTF13 PMID:10688190; 97 more
- NUP82: enables, IPI with NSP1 PMID:16429126; IPI with NUP159 PMID:16429126; IPI with NUP116 PMID:16429126; IPI with NSP1 PMID:18467557; 15 more
- TSL1: enables, IPI with TPS2 PMID:16429126; IPI with TPS1 PMID:16429126; IPI with TPS1 PMID:18719252; IPI with TPS3 PMID:31454312; 6 more
- TIF11: enables, IPI with SUI1 PMID:24319994; IPI with TIF5 PMID:24319994
- OSH3: enables, IPI with ROK1 PMID:12054531; IPI with SAC1 PMID:21295699; IPI with SCS2 PMID:21295699; IPI with SCS2 PMID:24366873
- SAE2: enables, IPI with MRE11 PMID:25231868; IPI with XRS2 PMID:25231868
- FAR7: enables, IPI with FAR3 PMID:10688190; IPI with VPS64 PMID:11805837; IPI with FAR3 PMID:12588993; IPI with VPS64 PMID:12588993; 6 more
- CUE3: enables, IPI with RQT4 PMID:28223409; IPI with RQT4 PMID:37968396
- YRA1: enables, IPI with SUB2 PMID:11675790; IPI with MEX67 PMID:11675790; IPI with SUB2 PMID:11979277; IPI with PCF11 PMID:21947206; 3 more
- MUB1: enables, IPI with RPN4 PMID:18070918; IPI with UBR2 PMID:18070918
- SRN2: enables, IPI with STP22 (has input STP22) PMID:11511343; IPI with VPS20 (has input VPS20) PMID:15086794; IPI with STP22 (occurs in ESCRT I complex) PMID:16429126; IPI with STP22 (occurs in ESCRT I complex) PMID:16615894; 11 more
- TMA22: enables, IPI with TMA20 PMID:16429126; IPI with TMA20 PMID:37968396
- FIP1: enables, IPI with YTH1 PMID:10688190; IPI with YTH1 PMID:12626716; IPI with PAP1 PMID:16429126; IPI with PTA1 PMID:16429126; 7 more
- DID4: enables, IPI with VPS4 PMID:17928861; IPI with SNF7 PMID:18467557; IPI with SNF7 PMID:23063125; IPI with SNF7 PMID:37968396
- BRE5: enables, IPI with UBP3 PMID:16429126; IPI with UBP3 PMID:17632125; IPI with UBP3 PMID:18719252; IPI with CDC48 PMID:20508643; 4 more
- USB1: enables, IPI with PRP19 PMID:14690591; IPI with PRP19 PMID:16429126; IPI with PRP19 PMID:18719252; IPI with PRP19 PMID:37968396
- RFC5: enables, IPI with RAD24 PMID:10660302; IPI with RAD24 PMID:10913172; IPI with RFC2 PMID:11283351; IPI with CTF8 PMID:11389843; 15 more
- GCR1: enables, IPI with RAP1 (occurs in nucleus; occurs in nuclear telomere cap complex) PMID:8508768
- EAF5: enables, IPI with EAF3 (occurs in histone acetyltransferase complex) PMID:15353583; IPI with EAF3 (occurs in histone acetyltransferase complex) PMID:16429126; IPI with EAF3 (occurs in histone acetyltransferase complex) PMID:21984211; IPI with EAF3 (occurs in histone acetyltransferase complex) PMID:24843044; 1 more
- IST3: enables, IPI with BUD13 (occurs in U2 snRNP) PMID:10688190; IPI with BUD13 (occurs in U2 snRNP) PMID:11805837; IPI with BUD13 (occurs in U2 snRNP) PMID:15565172; IPI with PML1 (occurs in U2 snRNP) PMID:15565172; 9 more
- SRB7: enables, IPI with MED7 PMID:10688190; IPI with MED4 PMID:10688190; IPI with SRB4 PMID:15477388; IPI with SOH1 PMID:15477388; 13 more
- PXR1: enables, IPI with PRP43 PMID:16227579; IPI with PRP43 PMID:16429126; IPI with CKA1 PMID:29054886; IPI with PRP43 PMID:29054886; 1 more
- RSE1: enables, IPI with HSH155 PMID:15565172; IPI with HSH155 PMID:16429126; IPI with HSH155 PMID:37968396
- MSN2: enables, IPI with BMH2 PMID:10604478; IPI with WHI2 PMID:12090248; IPI with BMH2 PMID:37968396
- APP1: enables, IPI with RVS167 PMID:10688190; IPI with ABP1 PMID:11668184; IPI with ABP1 PMID:11743162; IPI with YSC84 PMID:11743162; 29 more
- CSL4: enables, IPI with RRP43 PMID:16429126; IPI with RRP4 PMID:16429126; IPI with SKI6 PMID:16429126; IPI with MTR3 PMID:16429126; 73 more
- CIA1: enables, IPI with UniProtKB:P38829 PMID:10688190; IPI with UniProtKB:P38829 PMID:11283351; IPI with MET18 PMID:11805837; IPI with NAR1 PMID:14690591; 9 more
- SEC27: enables, IPI with HSP82 PMID:11805837; IPI with SEC28 PMID:11805837; IPI with COP1 (occurs in COPI vesicle coat) PMID:11805837; IPI with SEC28 PMID:14699056; 10 more
- EFR3: enables, IPI with STT4 PMID:20489023; IPI with STT4 PMID:37968396
- BUR2: enables, IPI with SGV1 (occurs in nucleus) PMID:10982824; IPI with SGV1 (occurs in nucleus) PMID:16429126; IPI with SGV1 (occurs in nucleus) PMID:20489023; IPI with SGV1 (occurs in nucleus) PMID:37968396
- AAD14: enables, IPI with SHO1 PMID:19841731
- NOT5: enables, IPI with CCR4 PMID:11733989; IPI with CAF40 PMID:11733989; IPI with CDC36 PMID:11805826; IPI with CDC36 PMID:16429126; 16 more
- STE12: enables, IPI with DIG2 PMID:10688190; IPI with KSS1 PMID:11805837; IPI with TEC1 PMID:11805837; IPI with DIG1 PMID:16429126; 18 more
- LPD1 (dihydrolipoyl dehydrogenase): enables, IPI with KGD2 (occurs in nucleus; occurs in mitochondrion) PMID:16429126; IPI with KGD4 (occurs in mitochondrion) PMID:16429126; IPI with KGD2 (occurs in nucleus; occurs in mitochondrion) PMID:25165143; IPI with KGD4 (occurs in mitochondrion) PMID:25165143; 2 more
- BAT1: enables, IPI with BAT2 PMID:11805826; IPI with BAT2 PMID:16429126; IPI with BAT2 PMID:37968396
- CAP1: enables, IPI with CAP2 PMID:10688190; IPI with CAP2 PMID:11805826; IPI with CAP2 PMID:16429126; IPI with CAP2 PMID:37968396
- CAL4: enables, IPI with CAF130 PMID:16429126; IPI with CAF130 PMID:18719252; IPI with CAF130 PMID:37968396; IPI with NOT5 PMID:37968396
- SAM1 (methionine adenosyltransferase SAM1): enables, IPI with SAM2 PMID:16429126; IPI with SAM2 PMID:18719252; IPI with SAM2 PMID:31454312; IPI with SAM2 PMID:37968396
- URA2: enables, IPI with CPR6 PMID:11805837; IPI with CPR6 PMID:37968396
- BAP2: enables, IPI with SHR3 PMID:16093310; IPI with SHR3 PMID:18467557
- MOG1 (Ran GTPase-binding protein MOG1): enables, IPI with GSP2 PMID:10688190; IPI with GSP2 PMID:16429126; IPI with GSP2 PMID:37968396
- APC4: enables, IPI with MND2 (occurs in anaphase-promoting complex) PMID:12477395; IPI with APC5 (occurs in anaphase-promoting complex) PMID:12477395; IPI with SWM1 (occurs in anaphase-promoting complex) PMID:12477395; IPI with MND2 (occurs in anaphase-promoting complex) PMID:12609981; 7 more
- SNF8: enables, IPI with VPS36 PMID:10688190; IPI with VPS25 PMID:15329733; IPI with VPS36 PMID:15329733; IPI with VPS25 PMID:15469844; 9 more
- IOC3: enables, IPI with ISW1 (occurs in Isw1 complex) PMID:12482963; IPI with ISW1 (occurs in Isw1 complex) PMID:16429126; IPI with ISW1 (occurs in Isw1 complex) PMID:21525927; IPI with ISW1 (occurs in Isw1 complex) PMID:37968396
- SLT2 (mitogen-activated serine/threonine-protein kinase SLT2): enables, IPI with MKK2 PMID:10688190; IPI with HSP82 PMID:11805837; IPI with MKK2 PMID:11805837; IPI with KIC1 PMID:11805837; 15 more
- GSP1 (Ran GTPase GSP1): enables, IPI with BUD5 PMID:11589573; IPI with UniProtKB:O94258 PMID:19680239; IPI with KAP114 PMID:22562154; IPI with BLM10 PMID:23982732
- RTG2: enables, IPI with SPT7 PMID:12446794; IPI with MKS1 PMID:16429126; IPI with MKS1 PMID:20489023; IPI with SPT7 PMID:21734642; 1 more
- PHB2: enables, IPI with PHB1 PMID:12237468; IPI with PHB1 PMID:16429126; IPI with PHB1 PMID:37968396
- RGP1: enables, IPI with RIC1 PMID:10990452; IPI with RIC1 PMID:16429126; IPI with RIC1 PMID:37968396
- PEX22: enables, IPI with PEX4 PMID:12876220; IPI with PEX4 PMID:18719252; IPI with PEX4 PMID:22085930
- CAB5: enables, IPI with CAB3 PMID:23789928; IPI with CAB4 PMID:23789928
- GGA2: enables, IPI with MON2 PMID:18418388; IPI with PIK1 PMID:22344030
- POM33: enables, IPI with YSC84 PMID:14737190; IPI with YSC84 PMID:19841731
- PUP3: enables, IPI with PUP1 PMID:10688190; IPI with PUP1 PMID:11595789; IPI with PRE2 PMID:11595789; IPI with PRE1 PMID:11805837; 5 more
- FAP1: enables, IDA (part of nonfunctional rRNA decay; occurs in cytoplasm; has input SMU2; has input FPR1) PMID:36113412
- TGS1: enables, IPI with SWM2 PMID:10688190; IPI with SWM2 PMID:18719252; IPI with SWM2 PMID:20621096; IPI with SWM2 PMID:37968396
- UBC1: enables, IPI with IPA1 (has input IPA1) PMID:29519818
- NOC3: enables, IPI with NOC2 PMID:11371346; IPI with NOC2 PMID:16429126; IPI with MAK16 PMID:25877921; IPI with SPB1 PMID:25877921; 6 more
- UBX7: enables, IPI with CDC48 PMID:15258615; IPI with DFM1 PMID:18407841; IPI with DFM1 PMID:18719252; IPI with CDC48 PMID:37968396
- PAT1: enables, IPI with LSM2 PMID:10900456; IPI with LSM4 PMID:10900456; IPI with LSM5 PMID:10900456; IPI with LSM1 PMID:10900456; 37 more
- RPB10: enables, IPI with RPO21 PMID:17892321; IPI with RPB2 PMID:17892321; IPI with RPA135 PMID:17892321; IPI with RPC17 PMID:17937913; 5 more
- RAD7: enables, IPI with SSC1 PMID:11805837; IPI with RAD16 PMID:11805837; IPI with ELC1 PMID:11805837; IPI with ELC1 PMID:16429126; 5 more
- TAD2: enables, IPI with TAD3 PMID:10550050; IPI with TAD3 PMID:37968396
- RCL1: enables, IPI with BMS1 PMID:11565748; IPI with BMS1 PMID:16429126; IPI with BMS1 PMID:28945246; IPI with BMS1 PMID:32943522; 1 more
- ARP8: enables, IPI with UniProtKB:P68135 PMID:21499228
- FAS1: enables, IPI with FAS2 PMID:17431182; IPI with FAS2 PMID:18725634; IPI with FAS2 PMID:20231485; IPI with FAS2 PMID:350874; 1 more
- SSZ1: enables, IPI with ZUO1 PMID:11274393; IPI with ZUO1 PMID:16429126; IPI with ZUO1 PMID:23202586; IPI with ZUO1 PMID:37968396
- RRN10: enables, IPI with RRN9 PMID:10688190; IPI with RRN9 PMID:18719252; IPI with RRN9 PMID:37968396
- YJR096W: enables, IPI with PRP40 PMID:16606443; IPI with RSP5 PMID:16606443
- TRX2: enables, IPI with TRX1 PMID:31454312; IPI with TRX1 PMID:37968396
- BBP1: enables, IPI with SPC29 PMID:10654940; IPI with MPS2 PMID:10654940; IPI with MPS2 PMID:11952896; IPI with MPS2 PMID:37968396
- SLM4: enables, IPI with MEH1 PMID:10688190; IPI with MEH1 PMID:11283351; IPI with GTR1 PMID:18467557; IPI with MEH1 PMID:18467557; 8 more
- CDC11: enables, IPI with CDC12 PMID:10688190; IPI with CDC12 PMID:11805837; IPI with SHS1 PMID:12058072; IPI with GIN4 PMID:12058072; 13 more
- MET13: enables, IPI with MET12 PMID:16429126
- TIF1: enables, IPI with TIF4631 PMID:10480875; IPI with TIF4631 PMID:11805837; IPI with HSC82 PMID:15766533; IPI with TIF4631 PMID:16429126; 4 more
- LSP1: enables, IPI with MRP8 PMID:16429126; IPI with PIL1 PMID:16429126; IPI with PIL1 PMID:16496001; IPI with MRP8 PMID:18719252; 4 more
- URE2: enables, IPI with GLN3 PMID:10604478; IPI with GLN3 PMID:18467557; IPI with NNK1 PMID:18467557; IPI with NNK1 PMID:20489023
- ATG9: enables, IPI with ATG18 PMID:24440502; IPI with ATG11 PMID:35007534; IPI with ATG23 (part of autophagosome assembly; occurs in cytoplasmic side of transport vesicle membrane) PMID:42477132
- RNR4: enables, IPI with RNR2 PMID:10716984; IPI with RNR1 PMID:10716984; IPI with RNR2 PMID:11526233; IPI with WTM2 PMID:11805837; 13 more
- ARF3: enables, IPI with LSB5 PMID:15651983
- SEC28: enables, IPI with SEC27 PMID:11805837; IPI with COP1 (occurs in COPI vesicle coat) PMID:11805837; IPI with SEC27 PMID:14699056; IPI with COP1 (occurs in COPI vesicle coat) PMID:14699056; 6 more
- BAT2: enables, IPI with BAT1 PMID:11805826; IPI with BAT1 PMID:16429126; IPI with BAT1 PMID:37968396
- HAT1: enables, IPI with HAT2 PMID:11805837; IPI with HAT2 PMID:16429126; IPI with HAT2 PMID:18719252; IPI with HAT2 PMID:37968396
- RPC17 (DNA-directed RNA polymerase III subunit RPC17): enables, IPI with RPC34 PMID:16429126; IPI with RPC40 PMID:17937913; IPI with RPB8 PMID:17937913; IPI with RPB10 PMID:17937913; 7 more
- IRS4 (Irs4p): enables, IPI with INP51 PMID:15265867; IPI with INP51 PMID:37968396
- YPT52: enables, IPI with GDI1 PMID:11785952; IPI with YIP3 PMID:11785952; IPI with GDI1 PMID:11805837; IPI with YIP4 PMID:11943201; 8 more
- NIS1: enables, IPI with NAP1 PMID:10688190; IPI with NBA1 PMID:10688190; IPI with NAP1 PMID:16429126; IPI with NBA1 PMID:16429126; 7 more
- RRP6: enables, IPI with MTR4 PMID:15828860; IPI with NRD1 PMID:16427013; IPI with SKI6 PMID:16429126; IPI with SKI6 PMID:26222026; 2 more
- RPC82: enables, IPI with RPC34 PMID:16429126; IPI with RPC34 PMID:17937913; IPI with RPC34 PMID:37968396
- PCF11: enables, IPI with RNA14 PMID:10688190; IPI with RNA15 PMID:10688190; IPI with CLP1 PMID:10688190; IPI with CLP1 PMID:11283351; 20 more
- AAH1: enables, IPI with SAF1 PMID:11805837; IPI with SAF1 PMID:16429126; IPI with SAF1 PMID:37968396
- HTZ1: enables, IPI with MPS3 PMID:10688190; IPI with VPS72 PMID:14645854; IPI with VPS71 PMID:14645854; IPI with SWR1 PMID:14645854; 20 more
- RAD53: enables, IPI with RAD9 PMID:10688190; IPI with PSY2 PMID:10688190; IPI with ASF1 PMID:11805826; IPI with ASF1 PMID:11805837; 20 more
- CSG2: enables, IPI with SUR1 PMID:12954640; IPI with CSH1 PMID:12954640; IPI with CSH1 PMID:16093310; IPI with SHR3 PMID:16093310; 2 more
- DSS1: enables, IPI with SUV3 PMID:17658549; IPI with SUV3 PMID:37968396
- RAD17 (Rad17p): enables, IPI with MEC3 PMID:10688190; IPI with DDC1 PMID:10688190; IPI with MEC3 PMID:11805837; IPI with MEC3 PMID:18485869; 4 more
- SUI2: enables, IPI with GCD11 PMID:11805837; IPI with GCD11 PMID:16429126; IPI with GCD11 PMID:18719252; IPI with GCD11 PMID:20485439; 7 more
- SPF1: enables, IPI with PEX3 PMID:32541053
- MED1: enables, IPI with SOH1 PMID:15356001; IPI with RGR1 PMID:15477388; IPI with CSE2 PMID:15477388; IPI with NUT1 PMID:15477388; 14 more
- ARP3 (actin-related protein 3): enables, IPI with ARC40 PMID:11805826; IPI with ARC40 PMID:11805837; IPI with ARC40 PMID:15485833; IPI with ARC40 PMID:16429126; 1 more
- NSA2 (rRNA-processing protein NSA2): enables, IPI with PRP43 PMID:16227579; IPI with RSA4 PMID:16429126; IPI with NOC2 PMID:16429126; IPI with CGR1 PMID:16429126; 26 more
- SME1: enables, IPI with SMX3 PMID:10688190; IPI with SMX2 PMID:18719252; IPI with SMX3 PMID:18719252; IPI with SMX2 PMID:37968396; 3 more
- RVS167: enables, IPI with ABP1 PMID:10388809; IPI with RVS161 PMID:10388809; IPI with LAS17 PMID:10388809; IPI with RVS161 PMID:10688190; 65 more
- SIT4: enables, IPI with GAC1 PMID:10627553; IPI with SAP190 PMID:11805837; IPI with SAP185 PMID:11805837; IPI with SAP155 PMID:11805837; 22 more
- PLC1 (phosphatidylinositol phospholipase C): enables, IPI with SGD1 PMID:12073033
- CDC13: enables, IPI with STN1 PMID:10688190; IPI with POL1 PMID:10898792; IPI with EST1 PMID:10898792; IPI with STN1 PMID:11230140; 9 more
- MVB12: enables, IPI with STP22 (occurs in ESCRT I complex) PMID:16429126; IPI with SRN2 (occurs in ESCRT I complex) PMID:17215868; IPI with STP22 (occurs in ESCRT I complex) PMID:17442384; IPI with SRN2 (occurs in ESCRT I complex) PMID:17442384; 7 more
- SEC62: enables, IPI with SEC63 PMID:12518317; IPI with SEC63 PMID:16429126; IPI with SEC61 PMID:18467557; IPI with SPC2 PMID:18467557; 8 more
- THI13 (4-amino-5-hydroxymethyl-2-methylpyrimidine phosphate synthase): enables, IPI with RSP5 PMID:16606443
- UPS3: enables, IPI with MDM35 PMID:20622808
- HSP42: enables, IPI with CDC14 PMID:11805826; IPI with CDC14 PMID:16429126
- MOT2 (CCR4-NOT core ubiquitin-protein ligase subunit MOT2): enables, IPI with CCR4 PMID:11733989; IPI with POP2 PMID:11733989; IPI with CAF40 PMID:11733989; IPI with CDC39 PMID:16429126; 21 more
- BUG1: enables, IPI with GRH1 (occurs in cis-Golgi network) PMID:16269340; IPI with GRH1 (occurs in cis-Golgi network) PMID:16429126; IPI with GRH1 (occurs in cis-Golgi network) PMID:17261844; IPI with GRH1 (occurs in cis-Golgi network) PMID:37968396
- DLS1: enables, IPI with DPB4 (occurs in CHRAC) PMID:15024052; IPI with DPB4 (occurs in CHRAC) PMID:16429126; IPI with DPB4 (occurs in CHRAC) PMID:18719252; IPI with DPB4 (occurs in CHRAC) PMID:37968396
- URN1: enables, IPI with AIM4 PMID:10688190; IPI with PRP19 PMID:18719252; IPI with AIM4 PMID:18719252; IPI with PRP19 PMID:21386897; 2 more
- SCP1: enables, IPI with ABP1 PMID:11805837; IPI with ABP1 PMID:14737190; IPI with ABP1 PMID:17409071; IPI with ABP1 PMID:19841731
- BRR2: enables, IPI with PRP8 PMID:16429126; IPI with SNU114 PMID:16429126; IPI with PRP8 PMID:17934474; IPI with SNU114 PMID:17934474; 15 more
- SAF1: enables, IPI with SKP1 (occurs in SCF ubiquitin ligase complex) PMID:11283612; IPI with CDC53 PMID:11283612; IPI with AAH1 PMID:11805837; IPI with CDC53 PMID:11805837; 8 more
- YPL150W: enables, IPI with NAP1 PMID:11805837; IPI with NAP1 PMID:20489023; IPI with NAP1 PMID:37968396
- SNF1 (AMP-activated serine/threonine-protein kinase catalytic subunit SNF1): enables, IPI with SNF4 PMID:10074103; IPI with SNF4 PMID:10220464; IPI with SNF4 PMID:10648618; IPI with REG1 PMID:10648618; 39 more
- YPT7: enables, IPI with VAM6 (has input VAM6) PMID:11062257; IPI with GDI1 PMID:11785952; IPI with GDI1 PMID:11805837; IPI with YIP4 PMID:11943201; 10 more
- DBF2: enables, IPI with MOB1 PMID:11805837; IPI with MOB1 PMID:20489023; IPI with HMT1 PMID:23706744; IPI with MOB1 PMID:37968396; 1 more
- ARL1: enables, IPI with IMH1 PMID:12620188; IPI with VPS53 PMID:12620189; IPI with IMH1 PMID:12620189; IPI with VPS54 PMID:12620189
- SPC24: enables, IPI with CDC12 PMID:11087867; IPI with SPC25 (occurs in nucleus; occurs in Ndc80 complex; occurs in kinetochore) PMID:11087867; IPI with MPS2 PMID:11087867; IPI with MMR1 PMID:11087867; 41 more
- REA1: enables, IPI with RSA4 PMID:16429126; IPI with RSA4 PMID:19737519; IPI with RSA4 PMID:37968396
- ITT1: enables, IPI with SUP35 PMID:11570975
- GCN2: enables, IPI with GCN1 PMID:11101534; IPI with HRR25 PMID:12628929; IPI with HRR25 PMID:16429126; IPI with NPR1 PMID:20489023; 3 more
- SML1: enables, IPI with RNR1 PMID:16317005; IPI with RNR1 PMID:17277086; IPI with RNR1 PMID:27155231
- COF1: enables, IPI with ACT1 PMID:10688190; IPI with ACT1 PMID:11805837; IPI with ACT1 PMID:17470807; IPI with UniProtKB:P68135 PMID:17470807; 2 more
- SND3: enables, IPI with FCY2 PMID:16093310; IPI with SSH1 PMID:16093310; IPI with FCY2 PMID:18467557; IPI with SSH1 PMID:18467557; 2 more
- NPR1: enables, IPI with SNF1 PMID:20489023; IPI with GCN2 PMID:20489023; IPI with TOR1 PMID:20489023; IPI with SNF1 PMID:37968396
- TVP38: enables, IPI with KEX1 PMID:18467557; IPI with KEX1 PMID:37968396
- DSN1: enables, IPI with NSL1 PMID:14565975; IPI with NSL1 PMID:14690591; IPI with NSL1 PMID:16429126; IPI with CSM1 PMID:20723757; 3 more
- SMY2: enables, IDA (part of regulation of transcription by RNA polymerase II; part of protein-containing complex disassembly; part of nuclear protein quality control by the ubiquitin-proteasome system; occurs in nucleus; has input SGD:S000218134) PMID:36288698
- GLC8: enables, IPI with GLC7 PMID:11805837; IPI with GLC7 PMID:16429126; IPI with GLC7 PMID:20489023; IPI with GLC7 PMID:37968396
- NOP19: enables, IPI with DHR2 PMID:29054886; IPI with SAS10 PMID:29054886
- NEJ1: enables, IPI with LIF1 PMID:11711435; IPI with SRS2 PMID:19571008; IPI with LIF1 PMID:19571008
- HAA1: enables, IPI with FUS1 PMID:11743162; IPI with FUS1 PMID:19841731
- RMI1: enables, IPI with TOP3 PMID:15899853; IPI with SGS1 PMID:15899853; IPI with SGS1 PMID:20389284; IPI with TOP3 PMID:20811460; 2 more
- PEX19: enables, IPI with INP2 PMID:16678774; IPI with PEX17 (has input PEX17) PMID:16679311; IPI with INP2 PMID:37968396; IPI with PEX19 (has input PEX19) PMID:9418908
- ADH7: enables, IPI with PRS5 PMID:17892321
- VPS75: enables, IPI with RTT109 PMID:17314980; IPI with RTT109 PMID:18723682; IPI with RTT109 PMID:19172748; IPI with RTT109 PMID:19172749; 9 more
- FZO1: enables, IPI with MGM1 (occurs in mitochondrion) PMID:12566426; IPI with UGO1 (occurs in mitochondrion) PMID:12566426; IPI with MGM1 (occurs in mitochondrion) PMID:12808034; IPI with UGO1 (occurs in mitochondrion) PMID:12808034; 2 more
- MMR1: enables, IPI with SPC24 PMID:11087867
- GFD1: enables, IPI with NAB2 PMID:10688190; IPI with NAB2 PMID:15208322; IPI with DBP5 PMID:15619606; IPI with ZDS1 PMID:15619606; 1 more
- DER1: enables, IPI with CDC48 PMID:16179952; IPI with UFD1 PMID:16179952; IPI with PRC1 PMID:16619026; IPI with CDC48 PMID:16619026; 13 more
- PKH3: enables, IPI with MYO5 PMID:14737190; IPI with MYO5 PMID:19841731; IPI with PAM1 PMID:20489023
- UGO1: enables, IPI with MGM1 (occurs in mitochondrion) PMID:12566426; IPI with FZO1 (occurs in mitochondrion) PMID:12566426; IPI with MGM1 (occurs in mitochondrion) PMID:12808034; IPI with FZO1 (occurs in mitochondrion) PMID:12808034; 2 more
- YNG1: enables, IPI with SAS3 (occurs in NuA3 histone acetyltransferase complex) PMID:12077334; IPI with TAF14 (occurs in NuA3 histone acetyltransferase complex) PMID:12077334; IPI with SAS3 (occurs in NuA3 histone acetyltransferase complex) PMID:12672825; IPI with TAF14 (occurs in NuA3 histone acetyltransferase complex) PMID:12672825; 4 more
- MHF2: enables, IPI with MHF1 PMID:22325783
- STE50: enables, IPI with STE11 PMID:10688190; IPI with STE11 PMID:11283351; IPI with STE11 PMID:16429126; IPI with SHO1 PMID:16778768; 2 more
- SUB2: enables, IPI with YRA1 PMID:11675790; IPI with YRA1 PMID:11979277; IPI with YRA1 PMID:21947206; IPI with YRA1 PMID:37070168
- RRP42 (exosome non-catalytic core subunit RRP42): enables, IPI with MTR3 PMID:10688190; IPI with MTR3 PMID:11283351; IPI with MTR3 PMID:15951817; IPI with SKI6 PMID:16429126; 16 more
- MAK3: enables, IPI with MAK10 PMID:10688190; IPI with MAK31 PMID:16429126; IPI with MAK10 PMID:16429126; IPI with MAK10 PMID:18719252; 2 more
- YSC84: enables, IPI with SLA1 PMID:10688190; IPI with HUA1 PMID:10688190; IPI with GTS1 PMID:10688190; IPI with SLA1 PMID:11743162; 55 more
- ZIM17: enables, IPI with UniProtKB:P0CS91 PMID:17571076
- HYP2: enables, IPI with DYS1 PMID:14675757; IPI with LIA1 PMID:14675757; IPI with DYS1 PMID:18719252; IPI with DYS1 PMID:37968396
- RGA1: enables, IPI with SHO1 PMID:14737190; IPI with UniProtKB:O88339 PMID:16537494; IPI with ENT2 PMID:16537494; IPI with ENT1 PMID:16537494; 1 more
- OST1: enables, IPI with SSS1 PMID:15831493; IPI with SWP1 PMID:16093310; IPI with SWP1 PMID:16429126; IPI with SWP1 PMID:16754853; 2 more
- CTR9: enables, IPI with SPT5 PMID:11927560; IPI with LEO1 PMID:11927560; IPI with RTF1 PMID:11927560; IPI with PAF1 PMID:12242279; 12 more
- ERV1: enables, IPI with MIA40 (occurs in mitochondrion) PMID:18787558; IPI with MIA40 (occurs in mitochondrion) PMID:26416881
- PKP1: enables, IPI with PKP2 PMID:20489023; IPI with PKP2 PMID:37968396
- LYS1: enables, IPI with RSP5 PMID:16606443
- PST2: enables, IPI with YCP4 PMID:10688190; IPI with RFS1 PMID:10688190; IPI with YCP4 PMID:16429126; IPI with RFS1 PMID:16429126; 6 more
- LDB19: enables, IPI with RSP5 PMID:18719252; IPI with RSP5 PMID:18976803
- YJL218W: enables, IPI with RSP5 PMID:16606443
- RPF1: enables, IPI with NOC2 PMID:16429126; IPI with MAK16 PMID:25877921; IPI with SPB1 PMID:25877921; IPI with MAK5 PMID:25877921; 4 more
- CAB3: enables, IPI with PPZ2 PMID:14690591; IPI with SIS2 PMID:14690591; IPI with VHS3 PMID:14690591; IPI with CKA2 PMID:16429126; 22 more
- ENT3: enables, IPI with GGA2 (has input GGA2) PMID:12483220; IPI with VTI1 PMID:18033301; IPI with VTI1 PMID:21746902
- RSP5: enables, IPI with ACK1 PMID:11283351; IPI with ART10 PMID:11805837; IPI with BUL1 PMID:11805837; IPI with LSB1 PMID:11805837; 79 more
- RHB1: enables, IPI with BTN2 PMID:12456008
- MAM1: enables, IPI with CSM1 PMID:12689592; IPI with CSM1 PMID:18719252; IPI with CSM1 PMID:19013276; IPI with HRR25 PMID:19013276; 1 more
- PTC1: enables, IPI with NBP2 PMID:10688190; IPI with NBP2 PMID:11283351; IPI with NBP2, PBS2 (has input NBP2; has input PBS2) PMID:14685261; IPI with NBP2 PMID:18467557; 1 more
- RVS161: enables, IPI with RVS167 PMID:10388809; IPI with RVS167 PMID:10688190; IPI with RVS167 PMID:11283351; IPI with RVS167 PMID:11805837; 6 more
- RIA1: enables, IPI with SDO1 PMID:30545121; IPI with SDO1 PMID:37968396
- SWI4: enables, IPI with SWI6 PMID:10490612; IPI with SWI6 PMID:16429126; IPI with SWI6 PMID:21179020; IPI with SWI6 PMID:25112483; 1 more
- HIS4: enables, IPI with FMP48 PMID:11805837; IPI with FMP48 PMID:20489023
- YAT2: enables, IPI with YAT1 PMID:18719252; IPI with YAT1 PMID:37968396
- FAL1: enables, IPI with SGD1 PMID:21576267; IPI with SGD1 PMID:29054886
- SWP82: enables, IPI with SWI3 PMID:16204215; IPI with SNF12 PMID:16204215
- AUR1: enables, IPI with KEI1 PMID:19726565; IPI with KEI1 PMID:37968396
- POX1: enables, IPI with RPP0 PMID:37968396
- MHP1: enables, IPI with GLC7 PMID:10688190; IPI with GLC7 PMID:11805837; IPI with GLC7 PMID:20489023; IPI with GLC7 PMID:21179020; 1 more
- ATG7: enables, IPI with ATG8 PMID:10688190; IPI with ATG3 PMID:10688190; IPI with ATG8 PMID:11100732; IPI with ATG8 PMID:12965207; 12 more
- SOK1: enables, IPI with IDS2 PMID:16429126; IPI with IDS2 PMID:37968396
- RAD51: enables, IPI with RAD55 PMID:10688190; IPI with RAD55 PMID:11283351; IPI with RAD52 PMID:16429126; IPI with RAD54 PMID:18430956; 5 more
- GAA1: enables, IPI with GPI16 PMID:16093310; IPI with GPI8 PMID:16093310; IPI with GPI16 PMID:16429126; IPI with GPI16 PMID:18467557; 5 more
- UBC11: enables, IPI with IPA1 (has input IPA1) PMID:29519818
- CLF1: enables, IPI with NTC20 (occurs in spliceosomal complex) PMID:10688190; IPI with CEF1 (occurs in spliceosomal complex) PMID:11805826; IPI with PRP19 (occurs in spliceosomal complex; occurs in Prp19 complex) PMID:11805837; IPI with ISY1 (occurs in spliceosomal complex) PMID:11842115; 24 more
- NSL1: enables, IPI with DSN1 PMID:14565975; IPI with DSN1 PMID:14690591; IPI with DSN1 PMID:16429126; IPI with DSN1 PMID:20723757; 2 more
- CUE5: enables, IPI with LSB3 PMID:11805837; IPI with YSC84 PMID:14737190; IPI with LSB3 PMID:14737190; IPI with YSC84 PMID:18467557; 6 more
- RAD26: enables, IPI with DEF1 (occurs in chromatin) PMID:11859374
- SSD1: enables, IPI with CBK1 PMID:11805837; IPI with HMT1 PMID:22997150; IPI with CBK1 PMID:25966461; IPI with CBK1 PMID:37968396
- DFM1: enables, IPI with SHP1 PMID:18407841; IPI with UBX7 PMID:18407841; IPI with UBX7 PMID:18719252
- MATALPHA2: enables, IPI with MCM1 PMID:8422672; IPI with MCM1 PMID:8628280; IPI with MCM1 PMID:9490409
- RSC3: enables, IPI with RSC30 PMID:11336698; IPI with NPL6 PMID:16204215; IPI with LDB7 PMID:16204215; IPI with RSC30 PMID:16429126; 1 more
- SPT16: enables, IPI with SAS3 PMID:12077334; IPI with POB3 PMID:12242279; IPI with POB3 PMID:16429126; IPI with POB3 PMID:21179020; 4 more
- DNF2: enables, IPI with LEM3 PMID:16600184; IPI with DNF1 PMID:18467557; IPI with LEM3 PMID:18467557; IPI with DNF1 PMID:31454312; 3 more
- PBS2: enables, IPI with SHO1 PMID:11743162; IPI with NBP2 PMID:11805837; IPI with MDM20 PMID:12783868; IPI with SHO1 PMID:14668868; 6 more
- HHF1 (histone H4): enables, IPI with UniProtKB:P61830 (occurs in RNA polymerase I upstream activating factor complex) PMID:11500378; IPI with STH1 PMID:12697820; IPI with BDF1 PMID:14690608; IPI with HIF1 PMID:16429126; 27 more
- PPH3 (phosphoprotein phosphatase PP4 catalytic subunit PPH3): enables, IPI with PSY4 PMID:11805837; IPI with PSY2 PMID:11805837; IPI with PSY4 PMID:16085932; IPI with PSY2 PMID:16085932; 7 more
- SSO1: enables, IPI with SEC9 PMID:16565726; IPI with SNC2 PMID:17090679; IPI with SEC9 PMID:17090679; IPI with SEC9 PMID:17392788; 4 more
- IPL1: enables, IPI with UniProtKB:P68431 PMID:10949293; IPI with UniProtKB:P68431 PMID:10975519; IPI with SLI15 (occurs in kinetochore) PMID:12408861; IPI with SLI15 (occurs in kinetochore) PMID:18719252; 4 more
